Organism: Caenorhabditis elegans
Source: WormBase phenotype annotations

Genes whose perturbation gives this phenotype (5):
- fog-1 (RRM domain-containing protein): (RNAi) WBPaper00035609
- larp-1 (La-related protein 1): (allele) WBPaper00031914
- ooc-5 (Torsin-like protein): (RNAi) WBPaper00005005
- rack-1: (RNAi) WBPaper00034709
- rme-2 (EGF-like domain-containing protein): (RNAi) WBPaper00024412

Phenotype: embryo small
The organism's size during the embryonic developmental stage is decreased compared to that observed in control.
Identifier: WBPhenotype:0000484
Parent terms: is a embryonic morphology variant
